# CLOCK-BMAL transcription complex (GO:1990513)

Organism: Homo sapiens
Source: miEAA, GO Annotations indirect mature

microRNAs (108):
- hsa-miR-106b-5p
- hsa-miR-107
- hsa-miR-122b-3p
- hsa-miR-124-3p
- hsa-miR-129-5p
- hsa-miR-1290
- hsa-miR-1297
- hsa-miR-141-3p
- hsa-miR-142-3p
- hsa-miR-147a
- hsa-miR-152-3p
- hsa-miR-17-5p
- hsa-miR-182-5p
- hsa-miR-192-5p
- hsa-miR-193b-3p
- hsa-miR-19a-3p
- hsa-miR-19b-3p
- hsa-miR-203a-3p
- hsa-miR-204-5p
- hsa-miR-20a-5p
- hsa-miR-20b-5p
- hsa-miR-21-3p
- hsa-miR-21-5p
- hsa-miR-211-5p
- hsa-miR-2113
- hsa-miR-25-3p
- hsa-miR-26a-5p
- hsa-miR-26b-5p
- hsa-miR-27a-3p
- hsa-miR-27b-3p
- hsa-miR-302b-5p
- hsa-miR-302d-5p
- hsa-miR-3122
- hsa-miR-3129-3p
- hsa-miR-32-5p
- hsa-miR-335-5p
- hsa-miR-33b-3p
- hsa-miR-34a-5p
- hsa-miR-3622a-5p
- hsa-miR-363-3p
- hsa-miR-367-3p
- hsa-miR-3674
- hsa-miR-3680-3p
- hsa-miR-375-3p
- hsa-miR-3913-5p
- hsa-miR-3929
- hsa-miR-4280
- hsa-miR-4325
- hsa-miR-4423-3p
- hsa-miR-4465
- hsa-miR-4478
- hsa-miR-4494
- hsa-miR-450a-1-3p
- hsa-miR-450b-3p
- hsa-miR-450b-5p
- hsa-miR-4635
- hsa-miR-484
- hsa-miR-494-3p
- hsa-miR-5010-3p
- hsa-miR-507
- hsa-miR-5089-5p
- hsa-miR-513a-5p
- hsa-miR-515-3p
- hsa-miR-519d-3p
- hsa-miR-519e-3p
- hsa-miR-526b-5p
- hsa-miR-548a-3p
- hsa-miR-548ac
- hsa-miR-548ae-3p
- hsa-miR-548ah-3p
- hsa-miR-548aj-3p
- hsa-miR-548am-3p
- hsa-miR-548aq-3p
- hsa-miR-548ar-3p
- hsa-miR-548az-3p
- hsa-miR-548az-5p
- hsa-miR-548bb-3p
- hsa-miR-548d-3p
- hsa-miR-548e-3p
- hsa-miR-548f-3p
- hsa-miR-548h-3p
- hsa-miR-548j-3p
- hsa-miR-548t-5p
- hsa-miR-548x-3p
- hsa-miR-548z
- hsa-miR-552-5p
- hsa-miR-557
- hsa-miR-5571-5p
- hsa-miR-5582-3p
- hsa-miR-5582-5p
- hsa-miR-5583-5p
- hsa-miR-5697
- hsa-miR-580-3p
- hsa-miR-6073
- hsa-miR-6505-3p
- hsa-miR-6513-5p
- hsa-miR-6728-5p
- hsa-miR-6760-3p
- hsa-miR-6818-5p
- hsa-miR-6826-5p
- hsa-miR-6832-3p
- hsa-miR-6844
- hsa-miR-769-3p
- hsa-miR-7703
- hsa-miR-887-5p
- hsa-miR-92a-3p
- hsa-miR-92b-3p
- hsa-miR-93-5p
